Set: male genitalia development
Species: Homo sapiens
Database: Harmonizome dataset GO Biological Process Annotations 2015
Description: The process whose specific outcome is the progression of the male genitalia over time, from its formation to the mature structure. (Gene Ontology, GO_0030539)
Link: http://amigo.geneontology.org/amigo/term/GO:0030539
Set type: biological process

Genes (20):
ASB1, BMP5, BMP6, CTNNB1, DHCR24, FGF8, GJB2, HOXA13, HOXD13, HSD17B3, LGR4, LHCGR, PDGFRA, SHH, SOX2, SRD5A2, TBX3, TEX15, WNT9B, WT1
